# positive regulation of locomotion (GO:0040017)

Organism: Caenorhabditis elegans
Source: WormEnrichr library GO Biological Process GeneRIF
Set type: genes linked to the term through PubMed papers that mention both

Genes (11):
nep-2 gar-2 dkf-1 tom-1 dre-1 snet-1 egl-17 blmp-1 sem-4 unc-13 unc-18
